Coronary Stenosis
Homo sapiens, DisGeNET, all sources

UMLS: C0242231
Class: Disease or Syndrome

Score 0.3 or more (4):
HRH2 MYH7 NPPA PRKCE

Score 0.1 to 0.3 (8):
- IGF1 (insulin like growth factor 1)
- IGF1R (insulin like growth factor 1 receptor)
- ITGAV (integrin subunit alpha V)
- MDK (midkine)
- MLXIPL (MLX interacting protein like)
- ABCA1 (ATP binding cassette subfamily A member 1)
- ELN (elastin)
- DYRK1B (dual specificity tyrosine phosphorylation regulated kinase 1B)

Score below 0.1, mostly text-mined (99):
- ACE (angiotensin I converting enzyme)
- VPS51 (VPS51 subunit of GARP complex)
- CAD (carbamoyl-phosphate synthetase 2, aspartate transcarbamylase, and dihydroorotase)
- TLR4 (toll like receptor 4)
- CRP (C-reactive protein)
- PCYT1A (phosphate cytidylyltransferase 1A, choline)
- PON1 (paraoxonase 1)
- IL6 (interleukin 6)
- NOS3 (nitric oxide synthase 3)
- PECAM1 (platelet and endothelial cell adhesion molecule 1)
- CERNA3 (competing endogenous lncRNA 3 for miR-645)
- AGTR1 (angiotensin II receptor type 1)
- APOE (apolipoprotein E)
- CETP (cholesteryl ester transfer protein)
- HP (haptoglobin)
- KLK1 (kallikrein 1)
- MMP3 (matrix metallopeptidase 3)
- OLR1 (oxidized low density lipoprotein receptor 1)
- SERPINE1 (serpin family E member 1)
- SLC25A1 (solute carrier family 25 member 1)
- SULT1E1 (sulfotransferase family 1E member 1)
- VEGFA (vascular endothelial growth factor A)
- ADCY2 (adenylate cyclase 2)
- ADRB1 (adrenoceptor beta 1)
- AGT (angiotensinogen)
- ALDH2 (aldehyde dehydrogenase 2 family member)
- APOB (apolipoprotein B)
- ATM (ATM serine/threonine kinase)
- B2M (beta-2-microglobulin)
- BRCA1 (BRCA1 DNA repair associated)
- COMP (cartilage oligomeric matrix protein)
- MAP3K8 (mitogen-activated protein kinase kinase kinase 8)
- CPB2 (carboxypeptidase B2)
- CSE1L (chromosome segregation 1 like)
- CTNND1 (catenin delta 1)
- CTSL (cathepsin L)
- CYBA (cytochrome b-245 alpha chain)
- DFFA (DNA fragmentation factor subunit alpha)
- DLD (dihydrolipoamide dehydrogenase)
- F5 (coagulation factor V)
- FABP4 (fatty acid binding protein 4)
- GGT1 (gamma-glutamyltransferase 1)
- ICAM1 (intercellular adhesion molecule 1)
- TNFRSF9 (TNF receptor superfamily member 9)
- IRF3 (interferon regulatory factor 3)
- ITGAL (integrin subunit alpha L)
- ITGB2 (integrin subunit beta 2)
- KDR (kinase insert domain receptor)
- LAD1 (ladinin 1)
- LPA (lipoprotein(a))
- LPL (lipoprotein lipase)
- LTF (lactotransferrin)
- MMP9 (matrix metallopeptidase 9)
- MTHFR (methylenetetrahydrofolate reductase)
- MYD88 (MYD88 innate immune signal transduction adaptor)
- SERPINA5 (serpin family A member 5)
- PLA2G1B (phospholipase A2 group IB)
- PLA2G2A (phospholipase A2 group IIA)
- PON2 (paraoxonase 2)
- SRGN (serglycin)
- PTEN (phosphatase and tensin homolog)
- PTX3 (pentraxin 3)
- REN (renin)
- CCL11 (C-C motif chemokine ligand 11)
- SFTPD (surfactant protein D)
- SREBF2 (sterol regulatory element binding transcription factor 2)
- STAT1 (signal transducer and activator of transcription 1)
- TCP1 (t-complex 1)
- TLR2 (toll like receptor 2)
- TLR3 (toll like receptor 3)
- TNF (tumor necrosis factor)
- TNNI1 (troponin I1, slow skeletal type)
- TTR (transthyretin)
- VWF (von Willebrand factor)
- WIPF1 (WAS/WASL interacting protein family member 1)
- PLA2G6 (phospholipase A2 group VI)
- TP63 (tumor protein p63)
- KL (klotho)
- BCAR1 (BCAR1 scaffold protein, Cas family member)
- ANGPTL2 (angiopoietin like 2)
- CXCL16 (C-X-C motif chemokine ligand 16)
- ZNF606 (zinc finger protein 606)
- NLRP3 (NLR family pyrin domain containing 3)
- ADIPQTL3 (Circulating adiponectin QTL on chromosome 14)
- PHACTR1 (phosphatase and actin regulator 1)
- MIR150 (microRNA 150)
- MIR155 (microRNA 155)
- MIR21 (microRNA 21)
- MIR214 (microRNA 214)
- MIR223 (microRNA 223)
- MIR23A (microRNA 23a)
- MIR25 (microRNA 25)
- MIR378A (microRNA 378a)
- GGTLC5P (gamma-glutamyltransferase light chain 5 pseudogene)
- GGTLC3 (gamma-glutamyltransferase light chain family member 3)
- GGT2P (gamma-glutamyltransferase 2, pseudogene)
- CCR2 (C-C motif chemokine receptor 2)
- GGTLC4P (gamma-glutamyltransferase light chain 4 pseudogene)
- TMX2-CTNND1 (TMX2-CTNND1 readthrough (NMD candidate))
